Organism: Sus scrofa
Source: Gene Ontology annotations
Aspect: biological process
Evidence codes: IEA electronic annotation

Genes annotated directly (2):
- CYP1A2 (cytochrome P450 family 1 subfamily A member 2): involved in, IEA
- CYP2D6 (cytochrome P450 family 2 subfamily D member 6): involved in, IEA

GO term: monoterpenoid metabolic process
The chemical reactions and pathways involving monoterpenoid compounds, terpenoids having a C10 skeleton.
Identifier: GO:0016098
Synonyms: monoterpenoid metabolism
Parent terms: is a terpenoid metabolic process
